Organism: Xenopus laevis
Source: Alliance of Genome Resources disease annotations
Evidence codes: IEA electronic annotation

Associated genes (100):
- il16.L (interleukin 16 L homeolog): marker via orthology, IEA based on IL16 (Hsa)
- il1b.L (interleukin 1 beta L homeolog): implicated via orthology, IEA based on IL1B (Hsa) | marker via orthology, IEA based on IL1B (Hsa)
- ngf.L (nerve growth factor L homeolog): marker via orthology, IEA based on NGF (Hsa)
- il4r.L (interleukin 4 receptor L homeolog): implicated via orthology, IEA based on IL4R (Hsa)
- il22ra1.L (interleukin 22 receptor subunit alpha 1 L homeolog): implicated via orthology, IEA based on IL22RA1 (Hsa)
- mmp9.S (matrix metallopeptidase 9 gene 1 S homeolog): marker via orthology, IEA based on MMP9 (Hsa)
- cd28.S (CD28 molecule S homeolog): marker via orthology, IEA based on CD28 (Hsa)
- bdkrb2.S (bradykinin receptor B2 S homeolog): implicated via orthology, IEA based on BDKRB2 (Hsa)
- pcdh1.L (protocadherin 1 L homeolog): marker via orthology, IEA based on PCDH1 (Hsa)
- tlr6.L (toll like receptor 6 L homeolog): implicated via orthology, IEA based on TLR6 (Hsa)
- anxa1.S (annexin A1 gene 1 S homeolog): marker via orthology, IEA based on ANXA1 (Hsa)
- tgfb1.S (transforming growth factor beta 1 S homeolog): marker via orthology, IEA based on TGFB1 (Hsa)
- bdkrb2.L (bradykinin receptor B2 L homeolog): implicated via orthology, IEA based on BDKRB2 (Hsa)
- ltc4s.2.L (leukotriene C4 synthase, gene 2 L homeolog): marker via orthology, IEA based on LTC4S (Hsa)
- cysltr1.L (cysteinyl leukotriene receptor 1 L homeolog): marker via orthology, IEA based on CYSLTR1 (Hsa)
- ccr2.L (chemokine (C-C motif) receptor 2 L homeolog): implicated via orthology, IEA based on CCR2 (Hsa)
- il10.S (interleukin 10 S homeolog): marker via orthology, IEA based on IL10 (Hsa)
- tlr2.L (toll like receptor 2 L homeolog): implicated via orthology, IEA based on TLR2 (Hsa)
- c5ar1.S (complement C5a receptor 1 S homeolog): marker via orthology, IEA based on C5AR1 (Hsa)
- vegfa.S (vascular endothelial growth factor A S homeolog): marker via orthology, IEA based on VEGFA (Hsa)
- rora.S (RAR related orphan receptor A S homeolog): marker via orthology, IEA based on RORA (Hsa)
- hnmt.S (histamine N-methyltransferase S homeolog): implicated via orthology, IEA based on HNMT (Hsa)
- tlr2.S (toll like receptor 2 S homeolog): implicated via orthology, IEA based on TLR2 (Hsa)
- glcci1.S (glucocorticoid induced 1 S homeolog): implicated via orthology, IEA based on GLCCI1 (Hsa)
- il6.S (interleukin 6 S homeolog): marker via orthology, IEA based on IL6 (Hsa)
- crhr1.2.S (corticotropin releasing hormone receptor 1, gene 2 S homeolog): marker via orthology, IEA based on CRHR1 (Hsa)
- nod1.S (nucleotide binding oligomerization domain containing 1 S homeolog): marker via orthology, IEA based on NOD1 (Hsa)
- ccl20.L (C-C motif chemokine ligand 20 L homeolog): marker via orthology, IEA based on CCL20 (Hsa)
- muc5ac.S (mucin 5AC, oligomeric mucus/gel-forming S homeolog): marker via orthology, IEA based on MUC5AC (Hsa)
- lep.S (leptin S homeolog): implicated via orthology, IEA based on LEP (Hsa)
- ngfr.L (nerve growth factor receptor L homeolog): marker via orthology, IEA based on NGFR (Hsa)
- hgf.L (hepatocyte growth factor L homeolog): implicated via orthology, IEA based on HGF (Hsa)
- cyp27b1.L (cytochrome P450 family 27 subfamily B member 1 L homeolog): marker via orthology, IEA based on CYP27B1 (Hsa)
- c5ar1.L (complement C5a receptor 1 L homeolog): marker via orthology, IEA based on C5AR1 (Hsa)
- ccr2.S (chemokine (C-C motif) receptor 2 S homeolog): implicated via orthology, IEA based on CCR2 (Hsa)
- muc5ac.L (mucin 5AC, oligomeric mucus/gel-forming L homeolog): marker via orthology, IEA based on MUC5AC (Hsa)
- casp1.S (caspase 1 S homeolog): marker via orthology, IEA based on CASP1 (Hsa)
- hgf.S (hepatocyte growth factor S homeolog): implicated via orthology, IEA based on HGF (Hsa)
- casp1.L (caspase 1 L homeolog): marker via orthology, IEA based on CASP1 (Hsa)
- anxa1.L (annexin A1 gene 1 L homeolog): marker via orthology, IEA based on ANXA1 (Hsa)
- c4a.L (complement C4A (Rodgers blood group) L homeolog): implicated via orthology, IEA based on C4A (Hsa)
- tlr7.L (toll like receptor 7 L homeolog): implicated via orthology, IEA based on TLR7 (Hsa)
- tnf.L (tumor necrosis factor L homeolog): implicated via orthology, IEA based on TNF (Hsa)
- anxa1.3.S (annexin A1 gene 3 S homeolog): marker via orthology, IEA based on ANXA1 (Hsa)
- mbl2.L (mannose binding lectin 2 L homeolog): marker via orthology, IEA based on MBL2 (Hsa) | implicated via orthology, IEA based on MBL2 (Hsa)
- tlr3.L (toll like receptor 3 L homeolog): marker via orthology, IEA based on TLR3 (Hsa)
- hdc.S (histidine decarboxylase S homeolog): implicated via orthology, IEA based on HDC (Hsa)
- mif.L (macrophage migration inhibitory factor L homeolog): marker via orthology, IEA based on MIF (Hsa)
- nod1p.L: marker via orthology, IEA based on NOD1 (Hsa)
- rora.L (RAR related orphan receptor A L homeolog): marker via orthology, IEA based on RORA (Hsa)
- ccl20.S (C-C motif chemokine ligand 20 S homeolog): marker via orthology, IEA based on CCL20 (Hsa)
- ctla4.L (cytotoxic T-lymphocyte associated protein 4 L homeolog): marker via orthology, IEA based on CTLA4 (Hsa)
- cdhr3.L (cadherin related family member 3 L homeolog): implicated via orthology, IEA based on CDHR3 (Hsa)
- il4r.S (interleukin 4 receptor S homeolog): implicated via orthology, IEA based on IL4R (Hsa)
- adam13.S (ADAM metallopeptidase domain 13 S homeolog): implicated via orthology, IEA based on ADAM33 (Hsa)
- prkra.L (protein activator of interferon induced protein kinase EIF2AK2 L homeolog): marker via orthology, IEA based on PRKRA (Hsa)
- c3.L (complement C3 L homeolog): marker via orthology, IEA based on C3 (Hsa)
- mmp9.2.S (matrix metallopeptidase 9 gene 2 S homeolog): marker via orthology, IEA based on MMP9 (Hsa)
- c3ar1.L (complement C3a receptor 1 L homeolog): marker via orthology, IEA based on C3AR1 (Hsa)
- il10.L (interleukin 10 L homeolog): marker via orthology, IEA based on IL10 (Hsa)
- anxa1.3.L (annexin A1 gene 3 L homeolog): marker via orthology, IEA based on ANXA1 (Hsa)
- c3.S (complement C3 S homeolog): marker via orthology, IEA based on C3 (Hsa)
- ntrk1.L (neurotrophic receptor tyrosine kinase 1 L homeolog): marker via orthology, IEA based on NTRK1 (Hsa)
- il18.L (interleukin 18 gene 1 L homeolog): marker via orthology, IEA based on IL18 (Hsa)
- cdc42.S (cell division cycle 42 S homeolog): marker via orthology, IEA based on CDC42 (Hsa)
- cdc42.L (cell division cycle 42 L homeolog): marker via orthology, IEA based on CDC42 (Hsa)
- vegfa.L (vascular endothelial growth factor A L homeolog): marker via orthology, IEA based on VEGFA (Hsa)
- tgfb1.L (transforming growth factor beta 1 L homeolog): marker via orthology, IEA based on TGFB1 (Hsa)
- anxa1.2.L (annexin A1 gene 2 L homeolog): marker via orthology, IEA based on ANXA1 (Hsa)
- cyp27b1.S (cytochrome P450 family 27 subfamily B member 1 S homeolog): marker via orthology, IEA based on CYP27B1 (Hsa)
- hdc.L (histidine decarboxylase L homeolog): implicated via orthology, IEA based on HDC (Hsa)
- cyp2d6.S (ytochrome P450 family 2 subfamily D member 6 S homeolog): implicated via orthology, IEA based on CYP2D6 (Hsa)
- bdnf.L (brain-derived neurotrophic factor L homeolog): implicated via orthology, IEA based on BDNF (Hsa)
- nos2.L (nitric oxide synthase 2 L homeolog): marker via orthology, IEA based on NOS2 (Hsa)
- bdnf.S (brain-derived neurotrophic factor S homeolog): implicated via orthology, IEA based on BDNF (Hsa)
- glcci1.L (glucocorticoid induced 1 L homeolog): implicated via orthology, IEA based on GLCCI1 (Hsa)
- ngf.S (nerve growth factor S homeolog): marker via orthology, IEA based on NGF (Hsa)
- il18.S (interleukin 18 gene 1 S homeolog): marker via orthology, IEA based on IL18 (Hsa)
- ngfr.S (nerve growth factor receptor S homeolog): marker via orthology, IEA based on NGFR (Hsa)
- serpine1.L (serpin peptidase inhibitor, clade E (nexin, plasminogen activator inhibitor type 1), member 1 L homeolog): implicated via orthology, IEA based on SERPINE1 (Hsa) | marker via orthology, IEA based on SERPINE1 (Hsa)
- hnmt.L (histamine N-methyltransferase L homeolog): implicated via orthology, IEA based on HNMT (Hsa)
- mmp9.2.L (matrix metallopeptidase 9 gene 2 L homeolog): marker via orthology, IEA based on MMP9 (Hsa)
- ntrk1.S (neurotrophic receptor tyrosine kinase 1 S homeolog): marker via orthology, IEA based on NTRK1 (Hsa)
- il1b.S (interleukin 1 beta S homeolog): implicated via orthology, IEA based on IL1B (Hsa) | marker via orthology, IEA based on IL1B (Hsa)
- il26.L (interleukin 26 L homeolog): marker via orthology, IEA based on IL22 (Hsa)
- crhr1.2.L (corticotropin releasing hormone receptor 1, gene 2 L homeolog): marker via orthology, IEA based on CRHR1 (Hsa)
- il22ra1.S (interleukin 22 receptor subunit alpha 1 S homeolog): implicated via orthology, IEA based on IL22RA1 (Hsa)
- cysltr1.S (cysteinyl leukotriene receptor 1 S homeolog): marker via orthology, IEA based on CYSLTR1 (Hsa)
- lep.L (leptin L homeolog): implicated via orthology, IEA based on LEP (Hsa)
- nos2.S (nitric oxide synthase 2 S homeolog): marker via orthology, IEA based on NOS2 (Hsa)
- adam13.L (ADAM metallopeptidase domain 13 L homeolog): implicated via orthology, IEA based on ADAM33 (Hsa)
- ctla4.S (cytotoxic T-lymphocyte associated protein 4 S homeolog): marker via orthology, IEA based on CTLA4 (Hsa)
- il6.L (interleukin 6 L homeolog): marker via orthology, IEA based on IL6 (Hsa)
- tlr8.L (toll like receptor 8 L homeolog): implicated via orthology, IEA based on TLR8 (Hsa)
- anxa1.2.S (annexin A1 gene 2 S homeolog): marker via orthology, IEA based on ANXA1 (Hsa)
- serpine1.S (serpin peptidase inhibitor, clade E (nexin, plasminogen activator inhibitor type 1), member 1 S homeolog): marker via orthology, IEA based on SERPINE1 (Hsa) | implicated via orthology, IEA based on SERPINE1 (Hsa)
- tnf.S (tumor necrosis factor S homeolog): implicated via orthology, IEA based on TNF (Hsa)
- cd28.L (CD28 molecule L homeolog): marker via orthology, IEA based on CD28 (Hsa)
- il16.S (interleukin 16 S homeolog): marker via orthology, IEA based on IL16 (Hsa)
- pcdh1.S (protocadherin 1 S homeolog): marker via orthology, IEA based on PCDH1 (Hsa)

Further genes annotated to more specific terms (71):
- gsto1.L (glutathione S-transferase omega 1 L homeolog)
- fga.S (fibrinogen alpha chain S homeolog)
- emsy.L (EMSY, BRCA2-interacting transcriptional repressor L homeolog)
- cd86.L (T-lymphocyte activation antigen CD86 L homeolog)
- alox5.L (arachidonate 5-lipoxygenase L homeolog)
- tnc.L (tenascin C L homeolog)
- nr3c1.S (nuclear receptor subfamily 3 group C member 1 S homeolog)
- edn1.L (endothelin 1 L homeolog)
- ifng.S (interferon gamma S homeolog)
- gsto1.S (glutathione S-transferase omega 1 S homeolog)
- adipoq.L (adiponectin, C1Q and collagen domain containing L homeolog)
- dnah5.L (dynein axonemal heavy chain 5 L homeolog)
- f2rl1.L (F2R like trypsin receptor 1 L homeolog)
- ccl5.S (chemokine (C-C motif) ligand 5 S homeolog)
- il13ra2.L (interleukin 13 receptor subunit alpha 2 L homeolog)
- adipoq.S (adiponectin, C1Q and collagen domain containing S homeolog)
- edn1.S (endothelin 1 S homeolog)
- tbxa2r.L (thromboxane A2 receptor L homeolog)
- egr1.S (early growth response 1 S homeolog)
- irak4.L (interleukin 1 receptor associated kinase 4 L homeolog)
- clec16a.S (C-type lectin domain family 16 member A S homeolog)
- wdr36.L (WD repeat domain 36 L homeolog)
- alox5ap.S (arachidonate 5-lipoxygenase activating protein S homeolog)
- ptgs1.S (prostaglandin-endoperoxide synthase 1 S homeolog)
- kdr.S (kinase insert domain receptor S homeolog)
- egr1.L (early growth response 1 L homeolog)
- nos3.L (nitric oxide synthase 3 L homeolog)
- nr3c1.L (nuclear receptor subfamily 3 group C member 1 L homeolog)
- emsy.S (EMSY, BRCA2-interacting transcriptional repressor S homeolog)
- chia.S (chitinase acidic S homeolog)
- cd40lg.S (CD40 ligand (TNF superfamily, member 5, hyper-IgM syndrome) S homeolog)
- npsr1.L (neuropeptide S receptor 1 L homeolog)
- f2rl1.S (coagulation factor 2 (thrombin) receptor-like 1 S homeolog)
- clec16a.L (C-type lectin domain family 16 member A L homeolog)
- cat.L (catalase, gene 1 L homeolog)
- wdr36.S (WD repeat domain 36 S homeolog)
- f2.S (coagulation factor II, thrombin S homeolog)
- apoa4.S (apolipoprotein A4 S homeolog)
- cd40lg.L (CD40 ligand (TNF superfamily, member 5, hyper-IgM syndrome) L homeolog)
- hmox1.L (heme oxygenase 1 L homeolog)
- il13ra2.S (interleukin 13 receptor subunit alpha 2 S homeolog)
- il1r1.S (interleukin 1 receptor type 1 gene 1 S homeolog)
- cat.2.L (catalase, gene 2 L homeolog)
- tlr9.L (toll like receptor 9 L homeolog)
- ercc1.L (excision repair cross-complementation group 1 L homeolog)
- lpp.S (LIM domain containing preferred translocation partner in lipoma S homeolog)
- lpp.L (LIM domain containing preferred translocation partner in lipoma L homeolog)
- fga.L (fibrinogen alpha chain L homeolog)
- cat.2.S (catalase, gene 2 S homeolog)
- tns1.L (tensin 1 L homeolog)
- ccl5.L (chemokine (C-C motif) ligand 5 L homeolog)
- gstp1.L (glutathione S-transferase pi 1 L homeolog)
- mmp2.S (matrix metallopeptidase 2 S homeolog)
- hmox1.S (heme oxygenase 1 S homeolog)
- f2.L (coagulation factor II, thrombin L homeolog)
- tbxa2r.S (thromboxane A2 receptor S homeolog)
- apoa4.L (apolipoprotein A4 L homeolog)
- alox5.S (arachidonate 5-lipoxygenase S homeolog)
- tnc.S (tenascin C S homeolog)
- tns1.S (tensin 1 S homeolog)
- ifng.L (interferon gamma L homeolog)
- cd40.L (CD40 molecule, TNF receptor superfamily member 5 L homeolog)
- xpc.L (xeroderma pigmentosum, complementation group C L homeolog)
- cd40.S (CD40 molecule, TNF receptor superfamily member 5 S homeolog)
- kdr.L (kinase insert domain receptor L homeolog)
- chit1.S (chitinase 1 (chitotriosidase) S homeolog)
- cat.3.L (catalase, gene 3 L homeolog)
- ace.L (angiotensin I converting enzyme L homeolog)
- cat.3.S (catalase, gene 3 S homeolog)
- alox5ap.L (arachidonate 5-lipoxygenase activating protein L homeolog)
- cd86.S (T-lymphocyte activation antigen CD86 S homeolog)

Disease: rhinitis
A upper respiratory infectious disease which involves irritation and inflammation of the mucous membrane of the nose due to viruses, bacteria or irritants. The inflammation results in generation of excessive amounts of mucus leading to runny nose, as well as nasal congestion and post-nasal drip.
Identifier: DOID:4483
Synonyms: nasal catarrh; rhinitides; runny nose
Parent terms: is a nasal cavity disease; is a Inflammation; is a Respiratory Tract Infections
Child terms with annotated genes: allergic rhinitis (100); chronic rhinitis (2)
